GO term: regulation of eye pigmentation
Species: Danio rerio
Database: Gene Ontology annotations
Description: Any process that modulates the frequency, rate or extent of establishment of a pattern of pigment in the eye of an organism.
Identifier: GO:0048073
Parent terms: is a regulation of developmental pigmentation
Regulates: regulates eye pigmentation
Aspect: biological process
Evidence codes: IMP mutant phenotype

Genes annotated directly (1):
- hps5 (HPS5 biogenesis of lysosomal organelles complex 2 subunit 2): acts upstream of or within, IMP PMID:23893484
